Gene set: the igf-1 receptor and longevity
Species: Homo sapiens
Database: Harmonizome dataset Biocarta Pathways
Link: http://cgap.nci.nih.gov/Pathways/BioCarta/h_longevityPathway
Set type: pathway
Association: protein-pathway associations from curated pathways
Measurement: association by literature curation

Genes (16):
- PIK3R1 (phosphoinositide-3-kinase regulatory subunit 1)
- IGF1 (insulin like growth factor 1)
- SOD3 (superoxide dismutase 3)
- SOD2 (superoxide dismutase 2)
- SOD1 (superoxide dismutase 1)
- AKT1 (AKT serine/threonine kinase 1)
- HRAS (HRas proto-oncogene, GTPase)
- PIK3CA (phosphatidylinositol-4,5-bisphosphate 3-kinase catalytic subunit alpha)
- GRB2 (growth factor receptor bound protein 2)
- IRS1 (insulin receptor substrate 1)
- FOXO3 (forkhead box O3)
- PDPK1 (3-phosphoinositide dependent protein kinase 1)
- SOS1 (SOS Ras/Rac guanine nucleotide exchange factor 1)
- SHC1 (SHC adaptor protein 1)
- IGF1R (insulin like growth factor 1 receptor)
- CAT (catalase)
